TMEM106B (Homo sapiens): relations recorded in MSigDB transcription factor motif sets

TMEM106B has its expression controlled by MAZ; NRF1.